Organism: Mus musculus
Source: miEAA, GO Annotations indirect mature

microRNAs (86):
mmu-miR-539-5p, mmu-miR-181a-5p, mmu-miR-1224-5p, mmu-miR-667-3p, mmu-miR-503-5p, mmu-miR-1896, mmu-miR-425-5p, mmu-miR-495-3p, mmu-miR-9-5p, mmu-miR-3470a, mmu-miR-3106-5p, mmu-miR-3473a, mmu-miR-450b-5p, mmu-miR-129-2-3p, mmu-miR-1194, mmu-miR-758-3p, mmu-miR-3085-3p, mmu-miR-1192, mmu-miR-696, mmu-miR-3064-5p, mmu-miR-149-5p, mmu-miR-377-3p, mmu-miR-712-5p, mmu-miR-541-5p, mmu-miR-1188-5p,
mmu-miR-23b-3p, mmu-let-7b-5p, mmu-miR-329-3p, mmu-miR-466i-3p, mmu-miR-5114, mmu-miR-1906, mmu-miR-190a-5p, mmu-miR-199a-5p, mmu-miR-216a-5p, mmu-miR-185-5p, mmu-miR-15a-5p, mmu-miR-1195, mmu-miR-694, mmu-miR-200c-3p, mmu-miR-124-3p, mmu-miR-297a-5p, mmu-miR-5101, mmu-miR-362-3p, mmu-miR-5110, mmu-miR-331-3p, mmu-miR-339-5p, mmu-miR-1897-5p, mmu-miR-369-3p, mmu-miR-340-5p, mmu-miR-546,
mmu-miR-363-5p, mmu-miR-362-5p, mmu-miR-374b-5p, mmu-miR-466k, mmu-miR-26a-5p, mmu-miR-146a-5p, mmu-miR-466f-3p, mmu-miR-136-5p, mmu-miR-202-5p, mmu-miR-760-5p, mmu-miR-5124a, mmu-miR-7b-5p, mmu-miR-466m-3p, mmu-miR-3089-5p, mmu-miR-155-5p, mmu-miR-466o-3p, mmu-miR-3082-5p, mmu-miR-24-3p, mmu-miR-150-5p, mmu-miR-223-3p, mmu-miR-466d-5p, mmu-miR-216b-5p, mmu-miR-301b-3p, mmu-miR-494-3p, mmu-miR-3065-5p,
mmu-miR-17-5p, mmu-miR-200b-3p, mmu-miR-1964-5p, mmu-miR-429-3p, mmu-miR-129-5p, mmu-miR-466i-5p, mmu-miR-692, mmu-miR-129-1-3p, mmu-miR-466l-5p, mmu-miR-882, mmu-miR-23a-3p

microRNA set: apical dendrite (GO:0097440)
